Transcription factor: ZNF529 (zinc finger protein 529)
Species: Homo sapiens
Database: ChEA3, GTEx co-expression library
Content: the 300 genes whose expression follows the factor's most closely across GTEx samples

Co-expressed genes (300):
ZNF721, ICA1L, ZDHHC17, ZNF540, GPRASP1, CLASP2, CHIC1, CAPRIN2, RUFY2, C20orf203, MATR3, GPR173, DDHD2, MICU3, ZNF177, MRPS31P5, ANGEL2, ZNF793, PSIP1, EPM2AIP1, SENP5, KPNA5, POU6F1, ABI2, PARP2,
LAS1L, LUC7L3, ZC3H12B, RAB1B, EID2B, CLCN6, ZNF638, FAM66C, ORMDL2, PSMD9, ZNF534, LINC00641, ZNF528, PWAR6, IGIP, ZSCAN18, PURG, SLC25A27, HACE1, ZSCAN30, BICD1, ZNF549, ZNF461, GDI1, MTMR7,
TMEM179B, ZNF248, ZNF418, ARHGAP21, ADGRB3, DNM3, RUFY3, NLGN2, DGKE, LRP2BP, FBXO44, KLHL3, GDAP1, WDR17, CORO2B, PPP1R3E, KIF3A, ZNF285, DNM1L, L3MBTL1, ZFP28, ZNF781, GRIPAP1, VPS25, GPALPP1,
TERF2IP, FRRS1L, ZNF302, RABL2A, APBB1, TNKS, MAPK8IP3, CASD1, SALL2, ASIC3, ALG3, GRIK2, ANK2, ANKRD13B, ZNF334, USP11, TRAF3IP2-AS1, POGZ, PRRT2, DTX3, CCDC82, CROCCP3, SPTAN1, SCRN1, PTPRD,
GPR137C, ZNF382, TNRC6C, POU2F1, OSGEP, PREPL, CACNB4, TRIM9, SCN3A, JAKMIP2, NTM, GALNT13, DENND6B, SCAMP2, AKAP11, UNC80, ADAM22, GPRASP2, ZFP14, TRPC1, TLCD5, GPR158, TCEA2, CACNA1B, ZNF582-DT,
CAMK2B, ELAVL3, TRIM46, ZDHHC12, GABBR1, NOVA1, LINC01516, CEP97, SPTBN4, DOP1A, UBAP1L, ZNF667-AS1, MPP2, STOX2, CNKSR2, B4GALNT4, TMEM161B-DT, TARBP1, CERS5, AHI1, PCBP4, DOCK3, KLC1, CADM1, ZNF493,
HNRNPA1L2, SLC7A14, ZFP90, GNL1, BEX4, KCTD8, FMR1, SEPTIN7P2, PCLO, ZNF566, SEZ6, TRPM3, UPF3A, MAPK8, ATAT1, PDZD7, FAM169A, ZRANB2, CRMP1, TSC1, SYNE1, MICAL3, TSPYL4, PSD3, CPT1C,
TCERG1, KLHDC1, C2CD5, NDST3, KCND2, AGK, ZNF471, CCSAP, KIAA2013, RIPPLY2, SRGAP3, CPLANE1, CALN1, ANK3, RBM4B, MYCBP, ZNF667, PRNP, CLVS2, CAMTA1, FRA10AC1, GRIA4, GPRASP3, JAKMIP3, NMNAT2,
TMEM120B, RNF144A, NBEA, TCEAL2, SLC2A11, GAS7, EFR3B, ZIM2-AS1, PRRT1, TOGARAM1, ZNF441, OGA, SMCR5, NDRG4, DENND5B, GNB5, STXBP5L, B4GALNT1, NLGN4X, ATF2, CD47, FAM131B, ZNF536, ZBTB41, RGS11,
SQOR, DPP3, PVALEF, TAS2R14, NALCN, NAT14, TRADD, ZNF404, STXBP1, LINC01284, RALYL, KCTD7, PCNX2, PCDHA1, PHEX-AS1, SLC12A5, SYT11, ADD2, KCNA1, SCN2A, NACAD, SNHG28, TVP23A, ZFYVE16, RIC3,
ZBED8, KCNJ9, CHTF8, ENO2, DNAL1, RNF112, ZNF25, LZTS3, MAGEE2, BRF1, NCAM1, MYT1, BEND6, CRTC1, FAM218A, PAK5, MINDY2, VN1R1, LRRC49, SYT9, ZNF135, KNDC1, HTATIP2, RPS6KL1, NRXN1,
SLC35F3, SNAP91, MEGF11, DSCAML1, RPRD1A, RIT2, TTC3, TCEAL7, GRIA2, COA5, ZNF470, SYT4, ATP6V0A1, ARL3, AMER3, DIPK1B, CNTN1, RTL5, ZSCAN26, OTUD6B-AS1, PPM1H, ATP6V1G2, CAPS2, MIR770, THOC1
